Organism: Homo sapiens
Source: Enrichr library DepMap CRISPR GeneDependency CellLines 2023
Set type: genes whose CRISPR knockout reduces the fitness of a cancer cell line
Resource: https://depmap.org/

Genes (406):
AARS2, ABHD15, ACAD9, ACD, ADGRE2, ADSS2, AGAP9, AHCYL1, ANKRD11, ANKRD49, AP5B1, APOC1, AQP7, ARID1A, ARID2, ARL10, ARTN, ASS1, ATP5ME, ATP5MG, ATRX, B3GALNT2, B3GNT2, BAP1, BARD1,
BBLN, BCAR1, BCDIN3D, BRAF, BRAP, BRCA1, BRD2, C17orf58, C19orf25, C1QBP, C1QTNF4, C3orf38, CA5A, CACNB3, CAD, CAMLG, CBFB, CBLL1, CCDC12, CD2BP2, CDH24, CDK5RAP3, CDK6, CDS2, CEP135,
CEP295, CEP43, CEP55, CEP97, CIRSR, CIT, CNOT2, COA3, COA5, COA6, COASY, COIL, COP1, COQ10B, COQ2, COX10, COX6B1, COX6C, CPAMD8, CPD, CPOX, CRK, CS, CSDE1, CSH2,
CTAGE9, CTC1, CTDNEP1, CUL2, CWC25, CXXC1, CYC1, DAXX, DCAKD, DDN, DDX1, DEF8, DET1, DHX35, DLD, DMAC1, DMAC2, DMRTB1, DNAJB6, DOLK, DPM2, DPP7, DROSHA, DUSP4, E2F3,
EAF1, EEFSEC, EHBP1L1, EIF3L, ELAVL1, EMC4, EPOP, ERBB3, ETFB, EVA1B, EXOC8, FAM185A, FAM229A, FANCI, FCHO2, FERMT2, FIS1, FOSL1, FOXO3B, FUBP1, FURIN, GADD45GIP1, GALE, GATAD2A, GCSAML,
GCSH, GFM1, GMNN, GNB2, GOLGA8M, GOLGA8N, GPAT2, GPC2, GPX8, GSDMA, H1-2, HAPLN2, HAPSTR1, HNRNPR, HNRNPUL2, HSBP1, HSP90AA1, HSPA14, ICAM5, IER3IP1, IGF1R, IGF2BP2, IGFL2, IGLON5, ILK,
IMMT, IMPDH1, INHBE, IRS2, ITGAV, ITGB3, ITPK1, KAT7, KATNB1, KBTBD2, KDSR, KLHL11, KMT2B, KNTC1, KPNA2, KRABD5, KRTCAP2, LARP6, LARS2, LCMT1, LENG1, LIAS, LIN28A, LIN37, LMNA,
LRRC43, LSM12, LSM14A, LST1, LUC7L2, LYRM2, MAEA, MAP2K2, MAPK1, MARK2, MAST1, MBTD1, MDM2, MEAF6, MED19, MESD, METTL1, MMGT1, MRPL11, MRPL15, MRPL16, MRPL17, MRPL18, MRPL19, MRPL23,
MRPL24, MRPL3, MRPL47, MRPS2, MRPS25, MRPS26, MRPS6, MRPS9, MSL1, MT1F, MTO1, MYO1H, MZT2B, NACA2, NAF1, NCKAP1, NDN, NDST1, NDUFA2, NDUFA6, NDUFA8, NDUFAF3, NDUFAF4, NDUFAF7, NDUFB11,
NDUFB2, NDUFB4, NDUFB6, NDUFB8, NDUFC1, NDUFS1, NDUFS2, NDUFS3, NDUFV1, NDUFV2, NFYA, NME2, NMNAT1, NOL3, NPEPPS, NR2C2AP, NRBF2, NSRP1, NSUN4, NUP188, NUTM2A, NXT1, OR1E2, OR7G2, OR7G3,
OR8I2, OST4, OTUD5, PABIR1, PAK2, PALB2, PARN, PARS2, PCM1, PDCD5, PDCL3, PDE4C, PDE8B, PDK2, PDSS1, PEA15, PGM3, PHC1, PHF23, PI4KB, PIK3R4, PLEKHM1, PNISR, PNKP, POC1A,
POLR1G, PPA2, PPIH, PPM1D, PPM1G, PPP6C, PPP6R3, PQBP1, PRAMEF18, PRCC, PRKRIP1, PRR7, PRUNE1, PSMD9, PSMG1, PSPC1, PSTK, PTK2, PTTG1, PXN, RAB3A, RAB7A, RALBP1, RAPH1, RASGRP2,
RBFOX3, RBSN, RFWD3, RNF123, RNF181, ROPN1, RPP25L, RPRD1B, RPS6KA4, RRAGA, RRP36, RSPH9, RTRAF, RUNX1, SACS, SAFB, SDHA, SDHB, SEPHS2, SEPSECS, SETD5, SH3BP5L, SIGLEC11, SLAIN2, SLC25A37,
SLC25A38, SLC25A41, SLC25A51, SLC30A9, SLC35B2, SLC39A10, SLC3A2, SLC4A7, SLC7A5, SMG8, SMIM1, SMS, SOX10, SPAG5, SPICE1, SRC, SSBP1, SSX5, STN1, STT3A, STT3B, SUCLA2, SYNCRIP, TACC3, TADA2A,
TAF1D, TBL1XR1, TBL2, TEAD1, TEN1, TFPT, THAP12, THAP5, THOC6, TIAL1, TIPE2, TIPRL, TKT, TLN1, TMEM242, TMSB10, TMSB4X, TNS3, TRMT10C, TRNAU1AP, TSLIG3B, TTC19, TUBB2B, TUBE1, TWF1,
TXNRD1, UBA5, UBIAD1, UGDH, UMPS, UQCR10, UQCRB, UQCRQ, USE1, VCL, VPS45, VPS8, WARS2, WFDC10B, WHAMM, WWTR1, XYLT2, YEATS2, YIPF5, YTHDF2, YWHAG, ZC3H10, ZFAND5, ZFR, ZMIZ1,
ZNF273, ZNF417, ZNF559, ZNF91, ZNHIT1, ZRANB1

Set: MM383
